Organism: Danio rerio
Source: Gene Ontology annotations
Aspect: biological process
Evidence codes: IBA biological aspect of ancestor; IGI genetic interaction; IMP mutant phenotype; ISS sequence or structural similarity

Genes annotated directly (11):
- alk (ALK receptor tyrosine kinase): acts upstream of or within, IMP PMID:23667670 | involved in, IBA
- casz1 (castor zinc finger 1): involved in, IBA
- dhcr7 (7-dehydrocholesterol reductase): acts upstream of or within, IMP PMID:38626530
- eed (embryonic ectoderm development): acts upstream of or within, IMP PMID:34831364
- glra1 (glycine receptor, alpha 1): acts upstream of or within, IMP PMID:16763051
- glra4a (glycine receptor, alpha 4a): acts upstream of or within, IMP PMID:16763051; IMP PMID:22234938
- gnl3 (G protein nucleolar 3): acts upstream of or within, IMP PMID:21565180
- her2 (hairy-related 2): acts upstream of or within, IGI with ZFIN:ZDB-MRPHLNO-150925-1, ZFIN:ZDB-MRPHLNO-150925-2 PMID:25948585
- ltk (leukocyte receptor tyrosine kinase): involved in, IBA
- mib1 (MIB E3 ubiquitin protein ligase 1): acts upstream of or within, IMP PMID:15068793
- mosmob (modulator of smoothened b): involved in, ISS

Further genes annotated to more specific terms (29):
asb11 ascl1a ascl1b bbs2 bmp7b brinp2 brinp3b ccdc141 cdh2 dctn1a dlx1a dlx2a fgf3 gdnfa gdpd5b impact neurog1 per1b polr3b pomt1 rest rmp64 scamp5a si:ch211-194k22.8 six1a
slc18a2 syn3 vstm2lb zc4h2

GO term: regulation of neuron differentiation
Any process that modulates the frequency, rate or extent of neuron differentiation.
Identifier: GO:0045664
Parent terms: is a regulation of cell differentiation
Regulates: regulates neuron differentiation
Child terms with annotated genes: regulation of neuron maturation (1); regulation of mechanoreceptor differentiation (1); negative regulation of neuron differentiation (6); positive regulation of neuron differentiation (13); regulation of photoreceptor cell differentiation (5); regulation of amacrine cell differentiation (4); regulation of dopaminergic neuron differentiation (6); regulation of cerebellar neuron development (1)
